ZNF714 (zinc finger protein 714)
Homo sapiens, ChEA3 tissue library, urinary

Content: genes co-expressed with the factor in samples of this tissue

Co-expressed genes (300):
LINC02210, ZNF829, ZNF8, MTPAP, ZNF431, ZNF620, RBM28, MAPKAPK5, MTBP, SCAI, CPSF2, ZNF283, FBXO22, ZNF382, SLC60A2, DNAJC24, ATP6V0A2, TRIM59, SMYD4, GTF2H2, ZNF557, AGO3, HAUS3, LRIG2, MMS22L,
ZNF234, SCO1, ZNF639, TRAPPC2, NRDE2, TYW5, CEP97, ZNF70, ZBTB8A, NUP43, TOR1AIP2, FAM227A, ZNF850, UBXN2A, NCBP3, ZNF891, CEP57L1, NUP42, RPP14, EMC3-AS1, C17orf75, NOL9, RPL7L1, QTRT2, ZNF724,
TMEM67, TCEANC2, ESCO1, ORC6, PTBP2, CEP43, ZC3H14, ZNF397, XRCC2, ZNF383, MED17, TUBGCP4, NEU3, METTL16, ZBTB25, ZBTB8B, GOSR1, IRGQ, MTO1, P2RX5-TAX1BP3, RP11-444E17.6, MPHOSPH9, ZNF713, WDR73, EXOSC6,
PDE12, TAF8, CA6, DFFB, NT5DC3, MED28, ZNF169, ZNF568, CTD-2026D20.3, CCDC150, SCAND2P, ZNF765, ZNF483, MORN3, ZNF273, ZNF230, METTL2B, ECT2L, NAA25, ZNF445, XPNPEP3, CEP76, CENPK, ESCO2, ZNF674,
ZNF793, ETF1P2, TRMT10B, GABPB2, BCAS4, ZNF549, DDX52, NKAP, TAS2R4, RAD51D, FBXL20, ZNF766, THAP6, TLCD2, RSPH10B2, THAP5, GMEB1, PSMG4, RPS6KB1, SLC35E3, ANKLE2, GNAI3, BEND2, MTX3, AP006285.1,
AP006285.2, ZSCAN12, PTGES3L, HINFP, ZNF530, DZANK1, RPS6KA5, MDM4, AC105339.1, CHST12, OPRD1, SUV39H2, LRRC58, KCNJ14, BTBD18, FCF1, ZNF570, PSPN, CA5A, RPAIN, ADGRD2, DRAXIN, ZCCHC8, ARL17B, ZNF329,
PROSER3, HELLS, PLCXD1, MPV17L, OTUD3, IZUMO1, SPRYD4, SPATA21, ART3, YWHAQP5, WDR12, FCAR, ASB18, AP4S1, FRRS1L, MPLKIP, NOM1, CRX, IZUMO2, C3orf62, RP11-333E13.4, RP11-286N22.8, YIPF4, TCEANC, STKLD1,
HSPA8P3, STMND1, RPS6P20, DBF4B, AMD1P4, METTL6, VENTXP4, TMEM266, TMEM68, SNRPD1, PCBD2, ZNF7, DUSP28, RP11-1016B18.1, GK5, EFCAB11, AC016712.1, CENPL, ZNF90P3, FAM221A, SLFNL1, DNAJC5B, CRLF3, MEIOC, ZNF99,
UQCRHL, LYRM7, ZNF789, RP11-229P13.2, A1BG, SMG1P7, ZRANB3, RAD51C, DDX55, FERRY3, TSLIG3C, SPATA31C1, SAR1B, ZNF567, MSS51, TMEM170A, TEFM, PIGL, MCM8, GPN2, UMPS, TRIM73, TUBD1, COG8, METTL2A,
PRR27, CTRC, AP5S1, SRSF10, EXOSC2, FAAP24, PLA2G2C, ZNF587, ZNF268, TSPAN10, DFFA, BMPR1A, NLRP12, S100PBP, ARIH1, C9orf85, TVP23C, TAS2R31, CCDC38, CIROZ, PAAF1, FBXO48, GFI1B, GPALPP1, RP11-77H9.1,
PMCHL1, HAMP, NSRP1, HIF1AN, TRIM72, RP11-270M14.1, BMS1P1, AC010287.1, RP11-226E21.4, GINS4, AC074019.2, GTF2IP11, KHDC4, IL40, SKA1, GATD1, DNAL1, ZNF619, HEMK1, GTPBP10, ST3GAL2, EIF3EP2, COX6B2, NANOG, DMC1,
AP1M1, AC111200.2, AL354828.1, HMGB1P8, RNFT2, ARIH2, ZNF17, OPA3, CASP16P, SPIRE2, GPR82, AACS, IDO2, NME6, POLR2D, SMU1, LA16C-431H6.6, USP8, ZNF726, PRAM1, BRCA1, PAPOLG, TTYH1, C12orf43, ZNF546
